Organism: Saccharomyces cerevisiae
Source: YeastCyc, ConsensusPathDB

Genes (24):
ADE1 ADE12 ADE13 ADE16 ADE17 ADE2 ADE4 ADE57 ADE6 ADE8 ADK1 ADK2 GUA1 GUK1 IMD2 IMD3 IMD4 RNR1 RNR2 RNR4 TRX1 TRX2 TRX3 YNK1

Pathway: superpathway of purine nucleotides de novo biosynthesis I
